long COVID
Homo sapiens, Rat Genome Database disease ontology annotations

A Coronavirus infectious disease that is characterized by long-term persistent and fluctuating symptoms, in individuals with COVID-19, persisting beyond three to four weeks, including the loss of the ability to smell and taste, breathlessness, fatigue, difficulty in breathing, difficulty concentrating, memory loss, confusion, headache, heart palpitations, chest pain, pain with deep breaths, dizziness, and tachycardia.

Identifier: DOID:0080848
Synonyms: chronic COVID-19; LONG COVID-19; PASC; post-acute sequelae of SARS-CoV-2 infection; POST-COVID-19 DISORDER; post-COVID syndrome
Parent terms: is a Coronavirus infectious disease
Evidence codes: IAGP association of genotype and phenotype

Genes annotated directly (2):
- HLA-G (major histocompatibility complex, class I, G): IAGP from ClinVar
- NLRP3 (NLR family pyrin domain containing 3): IAGP from ClinVar PMID:33748830
